Organism: Rattus norvegicus
Source: Rat Genome Database disease ontology annotations
Evidence codes: ISO sequence orthology

Genes annotated directly (2):
- Uba1 (ubiquitin-like modifier activating enzyme 1): ISO from CTD; ISO from OMIM; ISO from ClinVar PMID:16199547
- Zc4h2 (zinc finger C4H2-type containing): ISO from CTD PMID:23623388

Disease: X-linked spinal muscular atrophy 2
A spinal muscular atrophy characterized by neonatal onset of severe hypotonia, areflexia, and multiple congenital contractures associated with loss of anterior horn cells and infantile death that has material basis in hemizygous mutation in the UBA1 gene on chromosome Xp11.3.
Identifier: DOID:0111827
Synonyms: Amcx1; Arthrogryposis, X-Linked, Type I; distal AMC, X-linked; Distal Arthrogryposis Multiplex Congenita, X-Linked; infantile-onset X-linked spinal muscular atrophy; Smax2
Parent terms: is a distal arthrogryposis; is a X-linked recessive disease; is a spinal muscular atrophy
